GO term: adipokinetic hormone binding
Species: Gallus gallus
Database: Gene Ontology annotations
Description: Binding to an adipokinetic hormone. Adipokinetic hormones (AKHs) are peptide hormones that are involved in the mobilization of sugar and lipids from the insect fat body during energy-requiring activities such as flight and locomotion. They also contribute to hemolymph sugar homeostasis.
Identifier: GO:0097004
Synonyms: AKH binding
Parent terms: is a peptide hormone binding
Aspect: molecular function
Evidence codes: IEA electronic annotation

Genes annotated directly (2):
- CMKLR1 (chemerin chemokine-like receptor 1): enables, IEA
- GPR1 (G protein-coupled receptor 1): enables, IEA
